Organism: Mus musculus
Source: miEAA, GO Annotations indirect mature

microRNAs (12):
mmu-miR-30b-5p, mmu-miR-30e-5p, mmu-miR-384-5p, mmu-miR-30a-5p, mmu-miR-30d-5p, mmu-miR-3108-5p, mmu-miR-504-5p, mmu-miR-181b-5p, mmu-miR-30c-5p, mmu-miR-29b-2-5p, mmu-miR-130b-3p, mmu-miR-129-5p

microRNA set: positive regulation of mononuclear cell migration (GO:0071677)
